Gene set: Danazol
Species: Homo sapiens
Database: Harmonizome dataset DrugBank Drug Targets
Description: A 17beta-hydroxy steroid that has formula C22H27NO2. (Chemical Entities of Biological Interest Ontology, CHEBI_4315)
Link: http://www.drugbank.ca/drugs/DB01406
Set type: drug
Association: protein-drug associations by manual literature curation
Measurement: association by literature curation

Genes (8):
ESR1, GNRHR2, CYP19A1, SHBG, AR, PGR, CCL2, GNRHR
